down CFGX
Homo sapiens, Enrichr library Enrichr Users Contributed Lists 2020

Set type: gene lists contributed by users
Resource: https://maayanlab.cloud/Enrichr

Genes (167):
PRDX5, COMT, FAM13B, ZNF260, SPSB2, SLC30A7, LEPROT, RNF180, OSBPL1A, CTSO, TRIQK, THSD4, TSPAN31, DCN, HERPUD1, SLC39A13, ACYP2, SLC26A2, SEC62, ATP7B, DISP1, SMAD6, AGPAT3, CYB5D2, ZDHHC9,
ATF6, FICD, OS9, LEPR, TCTA, SSH2, ISCU, ZC3H6, CTTNBP2, SMARCD3, ARMC8, GRN, CERS2, OSBP, COQ10B, STAT2, MYOF, HCFC2, SLC38A10, SLC6A8, ZNF585A, SMPD1, SRD5A3, VSTM4, FYCO1,
BCHE, IGFBP7, RETSAT, RNF44, ACVR1, YIPF6, CAMK2D, CLN5, KLHL20, CCPG1, PTRHD1, WIPI2, HIGD1A, GABARAPL3, UBL3, EVC, SGSH, TMED4, LMBRD1, PTP4A1, ENPEP, SLC30A1, TK2, RNF146, PSAP,
UXS1, ZBTB20, NEGR1, DDAH2, RHBDF1, ZMAT3, KLHL28, CD99L2, ARL2BP, PCYOX1, GLCCI1, DSE, DNAJC3, SORBS2, TMEM117, DUSP23, APLP2, TMEM106B, CDS2, MEGF8, GCLC, TSTD1, TOB1, ZNF585B, TRAPPC9,
TMEM245, METRNL, ATRX, PLEKHH1, SLC26A11, RNF121, TMEM132A, CPE, PARVA, TTC17, LANCL2, DYNC2LI1, BPTF, CIAO1, BTG2, ERLEC1, SESN2, TSKU, ARL1, DHRS7, AKIRIN1, EXOC6B, GABARAPL1, TTC3, AKAP7,
LIMK1, AFF1, ITFG1, RPS27L, DUSP28, CYBRD1, CDRT4, CD59, SLC39A10, KSR1, CPQ, BFSP1, LIFR, HIPK3, ZSWIM6, TGOLN2, PSMA5, PDK4, ALDH2, COL4A5, TRIOBP, DNAJB6, PRCP, CTSC, CTSD,
KLHL24, ABCC10, SEZ6L2, DNAJC15, GPC6, ZBTB43, CREBRF, LPAR6, PTPRG, TSHZ3, PDE4B, TMEM150A, ASAH1, ABCA1, ATP6V1A, EMC7, VCAN
